GO term: taurine metabolic process
Species: Bos taurus
Database: Gene Ontology annotations
Description: The chemical reactions and pathways involving taurine (2-aminoethanesulfonic acid), a sulphur-containing amino acid derivative important in the metabolism of fats.
Identifier: GO:0019530
Synonyms: taurine metabolism
Parent terms: is a alkanesulfonate metabolic process
Child terms with annotated genes: taurine biosynthetic process (6)
Aspect: biological process
Evidence codes: IEA electronic annotation; ISS sequence or structural similarity

Genes annotated directly (1):
- PTER (phosphotriesterase related): involved in, ISS; IEA

Further genes annotated to more specific terms (6):
LOC517828, ADO, CDO1, FMO1, CSAD, FMO3
